GO term: Elg1 RFC-like complex
Species: Gallus gallus
Database: Gene Ontology annotations
Description: A pentameric replication factor C (RLC) complex, which unloads the DNA polymerase processivity factor proliferating cell nuclear antigen (PCNA) from chromatin and has roles in telomere length regulation and other aspects of genome stability. In Saccharomyces the subunits are known as Elg1p, Rfc2p, Rfc3p, Rfc4p, and Rfc5p.
Identifier: GO:0031391
Synonyms: Elg1-RFC; Elg1-RLC; RFC (Elg1)
Parent terms: is a catalytic complex; part of chromosome
Aspect: cellular component
Evidence codes: IEA electronic annotation

Genes annotated directly (3):
- RFC4 (replication factor C subunit 4): part of, IEA
- RFC1 (replication factor C subunit 1): part of, IEA
- ATAD5 (ATPase family, AAA domain containing 5): part of, IEA
